Organism: Homo sapiens
Source: Harmonizome dataset HMDB Metabolites of Enzymes
Set type: metabolite
Association: protein-metabolite associations by manual literature curation
Measurement: association by literature curation

Genes (42):
PIGU ACER2 GLTP GPAA1 PIGL ACER1 PIGZ CD1A PIGW NPC2 PIGV PIGO PIGY GM2A PIGC PIGN PIGA PIGB B3GALT5 GBA2 PIGG PIGF B3GNT5 CD1B CD1E
PLEKHA8P1 CD1C PIGX PIGH ASAH1 PIGM PIGQ GBGT1 PIGS LBP PIGT CPTP PIGP CD1D PIGK PLEKHA8 GLTPD2

Gene list: Phytosphingosine
Link: http://www.hmdb.ca/metabolites/HMDB04610
